Gene list: MN-60
Species: Homo sapiens
Database: Harmonizome dataset COSMIC Cell Line Gene Mutation Profiles
Description: disease: leukemia, B cell (Cell Line Ontology, CLO_0007808)
Set type: cell line
Association: gene-cell line associations by mutation of gene in cell line
Measurement: gene mutation by data aggregation

Genes (1638):
AASDH AASS ABCA13 ABCA5 ABCA7 ABCB11 ABCB5 ABCC11 ABCC3 ABCC5 ABCC8 ABCD4 ABCG5 ABCG8 ABHD3 ABHD6 ABI3BP ABTB3 ACAP1 ACE ACKR1 ACOD1 ACOT8 ACP2 ACR
ACSF2 ACSL4 ACSL5 ACSL6 ACSM2A ACSS1 ACTL9 ACVR2A ADAD2 ADAM12 ADAM19 ADAMTS12 ADAMTS17 ADAMTS18 ADAMTS19 ADAMTS2 ADAMTS20 ADAMTS4 ADAMTSL3 ADAR ADARB2 ADCY10 ADGRB3 ADGRD1 ADGRL1
ADGRL3 ADGRL4 ADGRV1 ADNP2 ADRB1 AFDN AFF1 AFG2A AFP AGAP1 AGBL1 AGBL2 AGL AHCTF1 AHNAK AHNAK2 AKAP12 AKAP6 AKAP7 AKNA ALDH18A1 ALDH1A1 ALDH1A2 ALDH8A1 ALDOB
ALG1 ALPI AMBP AMDHD2 AMER3 AMOTL1 ANAPC1 ANK3 ANKFY1 ANKMY1 ANKRD12 ANKRD26 ANKRD30A ANKRD30B ANKRD36 ANKRD36C ANKRD54 ANKS1B ANO3 ANO6 ANP32D ANTXR1 ANTXR2 ANXA2 ANXA3
AP4M1 APAF1 APOB APOBEC1 APOBEC3F APOC2 ARAP1 ARFGEF2 ARFGEF3 ARHGAP11B ARHGAP17 ARHGAP32 ARHGAP42 ARHGAP9 ARHGEF18 ARHGEF40 ARHGEF9 ARID1A ARID1B ARID4A ARL13B ARMC8 ARPP21 ARR3 ARRDC2
ARSI ASB14 ASIC2 ASPG ASPM ASTN1 ATCAY ATF7 ATG2B ATIC ATL1 ATOH8 ATP10D ATP13A3 ATP13A5 ATP6V0C ATP7A ATP9B ATPAF2 ATPSCKMT ATR ATXN2 AXL B3GALT1 B3GALT2
B4GALT7 BACH2 BAHCC1 BAX BBS4 BBS9 BCAR1 BCL6 BEGAIN BICD1 BID BIRC6 BLM BLTP2 BLTP3A BLTP3B BMP1 BMP2K BNC2 BRCA1 BRPF1 BRSK2 BSCL2 BSN BTBD8
BUB1 C1S C7 CACHD1 CACNA1D CACNA1E CACNA1I CACNA1S CACNB2 CADM1 CADM4 CAMSAP2 CAMSAP3 CAMTA1 CAPN10 CAPN13 CAPN5 CARMIL1 CARMIL2 CARS1 CASD1 CASKIN2 CASP1 CASR CASZ1
CATSPER2 CBFA2T3 CBLL2 CCDC102B CCDC12 CCDC149 CCDC158 CCDC175 CCDC28A CCDC39 CCDC50 CCDC77 CCL8 CCND3 CCSER2 CCT8 CD163L1 CD276 CD40 CD47 CD6 CD9 CD96 CDC40 CDCA7
CDH12 CDH18 CDH23 CDHR5 CDK1 CDK5RAP2 CDKN2A CDKN2D CDSN CELF4 CELSR1 CENPA CEP164 CEP290 CEP295 CERS4 CFHR1 CFHR3 CHD1L CHD9 CHIA CHL1 CHML CHP2 CHRM4
CHRNA1 CHRNA4 CHRNA7 CHST6 CHTOP CHURC1 CKAP4 CLCA2 CLCNKB CLDN11 CLDN18 CLEC14A CLIP2 CLIP3 CLNK CLTC CLU CLUH CMAHP CNTN6 CNTNAP2 CNTRL COG3 COG4 COL13A1
COL18A1 COL24A1 COL28A1 COL2A1 COL3A1 COL4A1 COL4A2 COL4A4 COL6A1 COL6A3 COL7A1 COL9A3 COLEC11 COMP CPAMD8 CPB2 CPNE7 CPOX CPS1 CPSF7 CPT1A CPZ CRAMP1 CREB3 CRELD1
CRIM1 CRTC1 CRYZ CSF1R CSHL1 CSMD1 CSMD2 CSNK1A1L CSNK2A2 CSRP1 CSRP2 CSRP3 CTAGE1 CTNNA2 CTNNBL1 CTU2 CWC25 CXXC5 CYLC2 CYP26A1 CYP2A13 CYP2R1 CYP4V2 D2HGDH DAGLA
DCAF12L1 DCAF13 DCD DCLRE1A DCTN4 DCUN1D5 DDI1 DDX3Y DDX60L DEFB106A DEK DENND1A DENND2C DENND3 DEPDC5 DGKH DGKI DHODH DHX33 DIAPH3 DIP2B DIP2C DIPK1C DIRAS3 DIS3
DIS3L DLC1 DLEC1 DLG5 DLGAP1 DLGAP3 DMRT3 DMXL1 DMXL2 DNAH1 DNAH10 DNAH17 DNAH2 DNAH3 DNAH5 DNAH6 DNAH7 DNAH9 DNAI2 DNAI3 DNAJB8 DNAJC14 DNM1L DNMT3L DOC2A
DOCK2 DOCK6 DOCK8 DOK6 DOP1A DPPA2 DPYD DRC5 DRG1 DSC1 DSC2 DSCAM DST DTNBP1 DTX4 DUOX1 DUSP10 DYNC1H1 DYNC2H1 DYNC2I2 DYSF EBLN2 ECHDC1 EEF2KMT EFCAB11
EFCAB3 EFS EGF EGR4 EHBP1L1 EHF EHMT1 EHMT2 EIF2B4 EIF4G1 EIF5A2 ELAVL3 ELAVL4 ELK1 ELMO3 ELOVL2 EML5 ENAM ENGASE ENTREP3 EPAS1 EPB41 EPB41L4B EPB41L5 EPG5
EPHA3 EPHA6 EPHB2 EPHB3 EPHX2 EPX ERBB4 ERCC4 ESF1 ESR2 ESRP1 ETFDH ETNK1 EVI5 EVL EVPL EVX2 EXOC2 EXOC6B EXTL1 EZH1 F13A1 F8 FADD FADS6
FAF1 FAM135A FAM135B FAM167B FAM181B FAM185A FAM186B FAM53B FANCM FARP1 FASTKD3 FASTKD5 FAT1 FAT2 FAT3 FAT4 FBLIM1 FBLN1 FBN2 FBXO3 FBXO46 FBXO7 FBXW7 FCGBP FCGR3A
FCMR FCRLA FER1L6 FGFR3 FGFRL1 FGL2 FHDC1 FHIP1B FHIT FHOD3 FIBIN FITM1 FLG FLNB FMN1 FNDC1 FNIP2 FOXA2 FOXL1 FOXO4 FPR2 FRAS1 FREM1 FRS3 FSTL5
FTO FUT3 FXYD2 GAB3 GALNT1 GALNTL6 GAN GAREM1 GARNL3 GARRE1 GAS2L1 GAS2L3 GAS6 GASK1A GBF1 GBX1 GCC2 GCN1 GDF2 GFOD2 GFRA2 GFRAL GGTLC1 GH1 GHSR
GJA5 GJC2 GLB1L2 GLB1L3 GLI2 GLIS1 GMDS GML GNA14 GNAI2 GNAO1 GNAS GNPTAB GOLM1 GOT1 GPD2 GPR156 GPR26 GPR35 GPR39 GPR75 GPX2 GRID1 GRID2IP GRIK5
GRIN2C GRK2 GRM1 GRM3 GRM5 GRXCR1 GSPT2 GTF3C4 GUF1 GYS1 GZF1 GZMA H2AC17 H3C3 HACL2 HAND2 HAPLN4 HASPIN HCN3 HDAC4 HDLBP HEATR3 HEATR5A HECTD2 HERC1
HERC4 HEXIM2 HEY2 HGD HGSNAT HIBCH HIC2 HIP1R HIRA HIVEP1 HIVEP2 HIVEP3 HLA-C HMGCLL1 HMGCR HMX2 HNF1A HNRNPC HNRNPUL1 HOOK2 HOXA3 HOXB13 HOXC10 HOXC6 HOXC9
HOXD12 HOXD4 HPD HPS1 HPS5 HRH1 HS3ST1 HS3ST6 HSPA12B HSPB8 HSPG2 HTR2B HTR2C HTR7 HTT HUS1 HYDIN HYI HYKK ICA1L ID3 IFI16 IFI30 IFIT2 IFNA14
IFT140 IGF2BP2 IGSF1 IKBKB IL17B IL17RA IL18R1 IL18RAP IL25 IL33R IL4I1 IL6ST ILDR1 INPP5D INPP5J INSM2 INSRR INSYN2A INTS5 IRF6 IRGC IRX2 IRX5 ISOC1 ITGA1
ITGA7 ITGAM ITGAX ITGB1BP1 ITGB2 ITGB3 ITGB8 IZUMO3 JARID2 JUP KALRN KATNIP KAZN KCNA6 KCNG2 KCNH3 KCNH7 KCNIP2 KCNJ12 KCNJ8 KCNK4 KCNN3 KCNQ3 KCNT1 KCNV2
KCTD3 KCTD8 KDM1A KIAA0408 KIAA0586 KIAA1217 KIAA1755 KIAA1958 KIF16B KIF24 KIF25 KIF26A KIF3A KIF4B KIF5A KIF6 KIF7 KIFC3 KLF12 KLF15 KLF17 KLHDC7A KLHL14 KLHL25 KLHL29
KLHL33 KLK3 KLRB1 KMT2D KMT5C KRR1 KRT15 KRT4 KRT76 KRT79 KRT8 KRT84 KRTAP4-16 KRTAP4-9 KRTAP5-2 KRTAP5-4 KSR2 L2HGDH L3MBTL1 LAIR1 LAMA2 LAMA3 LAMC3 LAP3 LCE1B
LCN8 LDHD LDLRAP1 LGR6 LHX1 LHX5 LILRB1 LIN7C LINC00470 LINGO1 LLGL1 LOC646870 LONP1 LONRF2 LOXHD1 LPIN1 LPO LRATD2 LRFN2 LRIG1 LRIG2 LRP1 LRP2 LRP5 LRRC17
LRRC3 LRRC38 LRRC66 LRRCC1 LRRIQ3 LRRIQ4 LY6D LY9 LZTS1 LZTS2 MACO1 MACROH2A1 MAD1L1 MAG MAGEA10 MAGEA4 MAGEB1 MAGEC1 MAMDC2 MAML3 MAN1B1 MAN1C1 MAP1B MAP2K5 MAP3K10
MAP3K5 MAP4K4 MAP7D2 MAPK3 MAPK7 MARCHF8 MARK4 MAST4 MAU2 MAVS MAX MC5R MCCC2 MCF2 MCM3AP MCMBP MCPH1 MDC1 MED12L MED13 MED17 MEFV MEGF10 MEGF8 MEN1
MEP1A MESP2 METAP2 METTL13 METTL15 METTL22 MEX3B MFSD6L MGA MGAM MICAL2 MINDY1 MIOS MKI67 MLH1 MLKL MME MMP16 MMP24 MMRN1 MN1 MNT MOSPD3 MOV10 MPHOSPH9
MPP4 MPP7 MPPED1 MROH2B MRPL11 MRPL33 MRPS5 MRTO4 MS4A10 MS4A7 MSLN MSLNL MSTO1 MTBP MTCL1 MTMR8 MTNR1A MTOR MTPAP MTRF1L MTSS2 MTUS1 MTUS2 MUC12 MUC16
MUC17 MUC2 MUC4 MUC5AC MUC5B MUL1 MYBBP1A MYBPC2 MYBPH MYC MYCBP2 MYH1 MYH6 MYH8 MYH9 MYLK2 MYO15A MYO18A MYO18B MYO3B MYO9A MYOF MYOM2 NAALAD2 NABP1
NAMPTP1 NANOS2 NASP NAT10 NAV1 NAV3 NBEAL2 NBPF10 NBPF7P NCAM1 NCAPG2 NCLN NDRG3 NDUFA3 NDUFA7 NDUFV1 NEB NEK7 NEMF NEURL4 NEXMIF NFATC1 NFATC3 NFIA NFKB1
NHS NID2 NIPBL NISCH NKRF NLGN4X NLRC5 NLRP10 NLRP4 NMBR NME2P1 NME3 NOCT NOP53 NOS2 NOS3 NOVA1 NPNT NR1H2 NR2F1 NRCAM NRG3 NRP1 NRXN1 NSD2
NT5C1B NT5C3B NTMT2 NTN1 NTRK2 NTRK3 NUCB1 NUMA1 NUP153 NVL NWD2 OAS2 OBSCN OCA2 OIT3 OLFML2B ONECUT2 OR10J3 OR10S1 OR14A16 OR1A2 OR1J1 OR1L4 OR1Q1 OR2A4
OR2AG1 OR2M2 OR2M7 OR2W3 OR4C15 OR4C3 OR4C46 OR4D5 OR4K1 OR4K14 OR4N2 OR51J1 OR52A4P OR52B6 OR5C1 OR7D2 OR8H2 ORAI3 OSBPL10 OSBPL6 OSR1 OTOGL P2RX2 P3H3 P4HA2
P4HB PABPC3 PADI3 PAG1 PALB2 PAN2 PANK3 PAPLN PAPPA PAQR5 PARG PARP12 PARP2 PARVB PATJ PAX2 PCDH15 PCDH17 PCDH19 PCDH9 PCDHA13 PCDHA4 PCDHA7 PCDHB1 PCDHB11
PCDHB14 PCDHB16 PCDHB3 PCDHB4 PCDHB7 PCDHGA11 PCDHGA12 PCDHGB3 PCDHGC5 PCED1B PCIF1 PCLO PCNT PCNX3 PCOLCE PDE3A PDE4C PDE4DIP PDE7B PDGFRA PDHA2 PDIA5 PDP2 PDPK1 PDPR
PDS5B PDZD2 PDZRN4 PECR PEDS1-UBE2V1 PELP1 PER1 PER2 PGA4 PGA5 PGK2 PGLYRP3 PGRMC1 PGS1 PHC1P1 PHF2 PHKG1 PHLDB2 PHLPP1 PHTF1 PIAS2 PIAS3 PIAS4 PIK3C2G PIK3R1
PIK3R2 PIK3R5 PIPOX PKD1 PKD1L1 PKD1L3 PKLR PKN1 PKN2 PKP1 PLA2G15 PLA2G4C PLA2R1 PLAG1 PLAT PLCE1 PLCL1 PLD1 PLEKHA4 PLEKHA6 PLEKHA7 PLIN1 PLPP3 PLS1 PLXNA2
PNPO PODXL2 POGLUT1 POLD3 POLE POLN POLR1A POLR2A POLR2C POLR3B POPDC3 POTED POTEI PPARGC1B PPAT PPDPF PPFIA4 PPFIBP1 PPIG PPL PPM1K PPP1R12B PPP2R2B PPP4R4 PRAMEF2
PRDM15 PREP PRKCSH PRKD1 PRKD3 PRKDC PRKG2 PRKX PRL PRMT3 PRODH PROM1 PRP4K PRPF40B PRPF8 PRPS2 PRRC2B PRSS12 PRSS38 PRUNE2 PSMA6 PSMC4 PSMC6 PSMD1 PTBP1
PTCH1 PTCHD1 PTER PTGER3 PTPN18 PTPN21 PTPN23 PTPRC PTPRF PTPRG PTPRN2 PTPRU PTPRZ1 PUM1 PWWP2A PYCARD PYGB PYHIN1 RAB11FIP1 RAB11FIP5 RAB13 RAB32 RAB3GAP2 RAB6B RAD50
RADIL RALGAPB RALGPS2 RANBP2 RANBP3L RAP1GAP2 RAPGEF6 RASL10B RASSF2 RBM24 RBM25 RBM6 RBMXL2 RBSN RC3H2 RCAN2 RCE1 RCSD1 RELA RELB RELCH RELN RERE REST RFX2
RFX6 RGPD3 RGS6 RHAG RHBDL1 RHOBTB2 RHOBTB3 RHPN2 RIC3 RIN3 RIPOR1 RLF RNF114 RNF144A RNF157 RNF2 RNF20 RNF208 RNF213 RNF216 RNF40 RNH1 ROBO1 ROS1 RP1
RP1L1 RPGRIP1 RPIA RPN2 RPRD2 RPS9 RPTOR RSF1 RTL9 RTN1 RTN4R RTP4 RUFY4 RUNX1T1 RXRA RYR1 RYR2 RYR3 SACK1F SACS SAFB2 SALL1 SBF1 SCAND3 SCARB1
SCN10A SCN3A SCRN2 SCYL3 SDHA SDK1 SDK2 SDS SEC24C SEC31B SEL1L SELL SEMA3A SEMA3D SEMA4D SERPINB6 SESN3 SETBP1 SETD2 SETDB1 SETDB2 SF3B2 SFN SFTPA1 SGCZ
SGSM1 SH2B2 SH2B3 SH2D3A SH2D5 SH3BP2 SH3GL3 SH3RF1 SHANK1 SHC2 SHPK SHPRH SI SIAH3 SIK3 SIL1 SIPA1L1 SIPA1L3 SKIC2 SLC10A7 SLC12A7 SLC12A9 SLC15A5 SLC18A1 SLC18A2
SLC1A2 SLC22A11 SLC22A3 SLC22A8 SLC25A2 SLC25A42 SLC26A9 SLC27A1 SLC29A4 SLC30A5 SLC34A2 SLC35B3 SLC35F3 SLC38A12 SLC38A5 SLC39A7 SLC40A1 SLC41A2 SLC41A3 SLC4A2 SLC4A3 SLC52A2 SLC5A2 SLC71A1 SLC8A3
SLC9B1 SLC9D1 SLCO1A2 SLCO1B7 SLIT1 SLIT3 SLITRK5 SLMAP SMARCAD1 SMARCC1 SMC1A SMC1B SMCHD1 SMG5 SMPD4 SMTN SMURF1 SNAPC3 SNRPA SNRPB SNX27 SNX4 SNX7 SNX9 SON
SORCS2 SOS2 SOX4 SOX5 SP3 SP5 SPAG16 SPAG17 SPAG9 SPART SPATA22 SPATA31D1 SPATA31D4 SPECC1L SPEF2 SPG11 SPMIP8 SPNS2 SPON1 SPSB1 SPTA1 SPTY2D1 SRI SRPRB SRPX
SRRM2 SSTR1 ST3GAL6 ST8SIA1 STAMBP STAMBPL1 STARD5 STEAP3 STIM2 STIP1 STK10 STK40 STRN3 STYXL2 SUPT16H SVEP1 SYCN SYCP2L SYNE1 SYNE2 SYNGAP1 SYNJ2BP SZT2 TAB1 TACR3
TADA1 TADA2A TAF1L TAF2 TAFA2 TANGO2 TARS2 TAS2R60 TASOR TBC1D14 TBC1D16 TBC1D9B TBX21 TCF20 TCF25 TCF3 TCIRG1 TCN1 TCP11L1 TDRD6 TEAD4 TENM2 TET1 TEX14 TFDP1
TFPI TFPT TGFB1I1 TGM1 TGM5 THBS4 THSD7A THSD7B TIAL1 TIE1 TIFAB TINAGL1 TJP1 TJP2 TLNRD1 TLX3 TM7SF3 TMC1 TMCO4 TMCO5A TMEM131 TMEM131L TMEM132B TMEM145 TMEM163
TMEM177 TMEM215 TMEM229B TMEM25 TMEM270 TMEM63A TMEM74 TMEM87B TMEM94 TMEM98 TMOD1 TMPRSS9 TNFAIP3 TNFRSF19 TNPO1 TNR TNRC18 TNRC6B TNS3 TOGARAM2 TOP2A TOX3 TRAPPC13 TRAPPC8 TREM2
TRHR TRIM17 TRIM22 TRIM26 TRIM28 TRIM32 TRIM35 TRIM4 TRIM47 TRIM60 TRIT1 TRPC5 TRPM4 TRPV1 TRPV2 TRPV4 TRRAP TRUB2 TSEN34 TSFM TSHZ3 TSLIG3B TSPAN14 TSPAN15 TSSK1B
TTBK1 TTBK2 TTC12 TTC21A TTC21B TTC31 TTC7A TTF2 TTLL5 TTLL7 TTN TTR TUBGCP5 TUT1 TUT7 TXNDC8 TYW2 UBA1 UBA3 UBALD1 UBE2A UBE2O UBE2V1 UBN2 UCHL5
UFSP2 UGGT2 UGT2B15 ULK1 UNC13D UNC79 USH2A USP22 USP45 USP54 USP8 UTF1 UTP20 UTP4 UXS1 VAPA VAV2 VGF VPS13B VPS13D VPS39 VSIG2 VSIG4 VSTM2A VSTM2L
VSTM4 VWA3A VWA5B1 VWA5B2 WARS1 WDFY3 WDR3 WDR55 WDR74 WDR81 WFDC9 WFIKKN1 WHRN WNK4 WNT2 WNT4 WNT5A WRN XCR1 XIRP2 XKR4 YDJC YIPF7 YJEFN3 YLPM1
ZBP1 ZBTB26 ZBTB3 ZC3H12B ZC3H14 ZC3H18 ZC3H4 ZC3H7A ZCCHC4 ZDHHC13 ZEB1 ZEB2 ZFAND3 ZFAT ZFHX4 ZFP36L2 ZFP64 ZFR2 ZFYVE28 ZGPAT ZIC3 ZMYM6 ZNF12 ZNF124 ZNF135
ZNF142 ZNF148 ZNF155 ZNF160 ZNF17 ZNF219 ZNF223 ZNF229 ZNF23 ZNF230 ZNF284 ZNF292 ZNF300 ZNF304 ZNF317 ZNF337 ZNF33A ZNF366 ZNF367 ZNF423 ZNF471 ZNF483 ZNF485 ZNF528 ZNF532
ZNF536 ZNF564 ZNF569 ZNF574 ZNF585A ZNF586 ZNF587 ZNF587B ZNF597 ZNF599 ZNF616 ZNF619 ZNF628 ZNF638 ZNF644 ZNF653 ZNF669 ZNF671 ZNF676 ZNF687 ZNF689 ZNF701 ZNF714 ZNF729 ZNF74
ZNF746 ZNF76 ZNF791 ZNF793 ZNF799 ZNF814 ZNF816 ZNF831 ZNF891 ZNFX1 ZP4 ZSCAN12 ZSWIM8
